Organism: Rattus norvegicus
Source: Rat Genome Database disease ontology annotations (part 2 of 2)
Evidence codes: IAGP association of genotype and phenotype; ISO sequence orthology; ISS sequence or structural similarity

Genes annotated directly, continued:
- Mtor: ISO from ClinVar PMID:28492532
- Mtr: ISO from ClinVar PMID:25741868
- Mvk: ISO from ClinVar PMID:11313769
- Mycn: ISO from ClinVar PMID:15821734
- Myo7a (myosin VIIA): ISO from ClinVar PMID:25741868
- Myt1l: ISO from ClinVar PMID:25741868
- Naa10 (N(alpha)-acetyltransferase 10, NatA catalytic subunit): ISO from ClinVar PMID:25099252
- Naa15 (N(alpha)-acetyltransferase 15, NatA auxiliary subunit): ISO from ClinVar PMID:25741868
- Nacc1: ISO from ClinVar PMID:25741868
- Nalcn: ISO from ClinVar PMID:25683120
- Nars1: ISO from ClinVar PMID:25741868
- Nars2: ISO from ClinVar PMID:25807530
- Nat8l: ISO from ClinVar PMID:25741868
- Neb: ISO from ClinVar PMID:25741868
- Nexmif: ISO from ClinVar PMID:25741868
- Nf1: ISO from ClinVar PMID:10677298
- Ngly1: ISO from ClinVar PMID:16199547
- Nhej1: ISO from ClinVar PMID:16439204
- Nipbl: ISO from ClinVar PMID:15146186
- Nono: ISO from ClinVar PMID:25741868
- Notch2 (notch receptor 2): ISO from ClinVar PMID:19445024
- Npas4: ISO from ClinVar PMID:25741868
- Nptn: ISO from ClinVar PMID:25741868
- Nsd1: ISO PMID:23599694; ISO from ClinVar PMID:25741868
- Nsd2: ISO from ClinVar PMID:25741868
- Nsun2: ISO from ClinVar PMID:17576681
- Ntrk1: ISO from ClinVar PMID:10982191
- Nuf2: ISO from ClinVar PMID:25741868
- Nup107: ISO from ClinVar PMID:25558065
- Nup188: ISO from ClinVar PMID:25741868
- Nus1: ISO from ClinVar PMID:24824130; ISO from ClinVar PMID:25741868
- Nusap1: ISO from ClinVar PMID:25741868
- Ogt: ISO from ClinVar PMID:25741868
- Opa1: ISO from ClinVar PMID:17722006
- Orc1: ISO from CTD PMID:21358633
- Osgep: ISO from ClinVar PMID:25741868
- Otc: ISO from ClinVar PMID:25741868
- Otx2: ISO from ClinVar PMID:19965921
- Padi3: ISO from ClinVar PMID:25741868
- Pafah1b1: ISO from ClinVar PMID:10441340
- Pak3: ISO from ClinVar PMID:25741868
- Pax3: ISO from ClinVar PMID:25741868
- Pcgf2: ISO from ClinVar PMID:25533962
- Pclo: ISO from ClinVar PMID:25741868
- Pcnt (pericentrin): ISO from ClinVar PMID:25741868
- Pdgfrb: ISO from ClinVar PMID:25741868
- Pdha1: ISO from ClinVar PMID:10679936
- Pex16: ISO from ClinVar PMID:25741868
- Pex5: ISO from ClinVar PMID:25741868
- Pex6: ISO from ClinVar PMID:15542397
- Pex7: ISO from ClinVar PMID:25741868
- Pgap2: ISO from ClinVar PMID:25741868
- Pgap3: ISO from ClinVar PMID:25741868
- Phf21a (PHD finger protein 21A): ISO from ClinVar PMID:25741868
- Phip (PHIP subunit of CUL4-Ring ligase complex): ISO from ClinVar PMID:25741868
- Pigo: ISO from ClinVar PMID:22683086
- Pla2g6: ISO from ClinVar PMID:32581362
- Plaa: ISO from ClinVar PMID:16199547
- Plcb4: ISO from ClinVar PMID:25741868
- Plekhg2: ISO from ClinVar PMID:25741868
- Plk4: ISO from CTD PMID:25344692; ISO from ClinVar PMID:25741868
- Pmm2: ISO from ClinVar PMID:10386614
- Pnkp: ISO from CTD PMID:20118933; ISO from ClinVar PMID:20118933
- Pnpla8 (patatin like domain 8, phospholipase A2): ISO from ClinVar PMID:25741868
- Poc1a: ISO from ClinVar PMID:25741868
- Pogz: ISO from ClinVar PMID:25533962
- Polg: ISO from ClinVar PMID:11555352
- Polr3a: ISO from ClinVar PMID:25741868
- Polr3b: ISO from ClinVar PMID:22036172
- Polr3h: ISO from ClinVar PMID:25741868
- Ppfibp1: ISO from ClinVar PMID:25741868
- Ppil1: ISS from MouseDO
- Ppp2r1a: ISO from ClinVar PMID:25741868
- Ppp5c: ISO from ClinVar PMID:35361529
- Pqbp1: ISO from CTD PMID:14634649; ISO from ClinVar PMID:21267006
- Prdm12: ISO from ClinVar PMID:25741868
- Prkdc: ISO from ClinVar PMID:25741868
- Prmt7: ISO from ClinVar PMID:25741868
- Prmt9: ISO from ClinVar PMID:25741868
- Psat1: ISO from ClinVar PMID:25741868
- Psph: ISO from ClinVar PMID:14673469
- Ptch1 (patched 1): ISO from ClinVar PMID:25637381
- Ptdss1: ISO from ClinVar PMID:25741868
- Pten: ISO from ClinVar PMID:25741868
- Ptpn11: ISO from ClinVar PMID:11992261
- Puf60: ISO from ClinVar PMID:25741868
- Pura: ISO from ClinVar PMID:25741868
- Pus7: ISO from ClinVar PMID:25741868
- Pycr1 (pyrroline-5-carboxylate reductase 1): ISO from ClinVar PMID:19648921
- Pycr2: ISO from ClinVar PMID:25741868
- Qars1: ISO from ClinVar PMID:25741868
- Rab3gap2: ISO from ClinVar PMID:25741868
- Rabgap1: ISO from ClinVar PMID:25741868
- Rad21 (RAD21 cohesin complex component): ISO from ClinVar PMID:25741868
- Rad51: ISO from ClinVar PMID:25741868
- Rad51c: ISO from ClinVar PMID:25741868
- Raf1: ISO from ClinVar PMID:25741868
- Rag1: ISO from ClinVar PMID:25741868
- Rbbp8: ISO from ClinVar PMID:25741868
- Rbm28: ISO from ClinVar PMID:25741868
- Rbp3: ISO from ClinVar PMID:25741868
- Rft1 (RFT1 glycolipid translocator homolog): ISO from ClinVar PMID:25741868
- Rfx7: ISO from ClinVar PMID:25741868
- Rlim: ISO from ClinVar PMID:25741868
- Rmnd1: ISO from ClinVar PMID:28492532
- Rmp64: ISO from ClinVar PMID:25741868
- Rnaseh2b: ISO from ClinVar PMID:16845400
- Rnaseh2c: ISO from ClinVar PMID:16845400
- Rnf43: ISO from ClinVar PMID:25741868
- Rnu4-2: ISO from ClinVar PMID:25741868
- Rnu6atac: ISO from ClinVar PMID:25741868
- Rogdi: ISO from ClinVar PMID:22424600
- Rpgrip1: ISO from ClinVar PMID:25741868
- Rps6ka3: ISO from ClinVar PMID:16199547
- Rreb1: ISO from ClinVar PMID:25741868
- Rsf1: ISO from ClinVar PMID:25741868
- Rttn: ISO from ClinVar PMID:22939636
- Runx1t1: ISO from ClinVar PMID:25741868
- Ryr1 (ryanodine receptor 1): ISO from ClinVar PMID:11575529
- Ryr3: ISO from ClinVar PMID:10664581
- Sall1: ISO from ClinVar PMID:25741868
- Samd9: ISO from ClinVar PMID:28492532
- Samd9l: ISO from ClinVar PMID:25741868
- Sars2: ISO from ClinVar PMID:17576681
- Sart3: ISO from ClinVar PMID:37296101
- Satb2: ISO from ClinVar PMID:17377962
- Sbds: ISO from ClinVar PMID:12496757
- Sbf1: ISO from ClinVar PMID:25741868
- Scamp5: ISO from ClinVar PMID:25741868
- Scarf2: ISO from ClinVar PMID:25741868
- Scn1a: ISO from ClinVar PMID:17347258
- Scn1b (sodium voltage-gated channel beta subunit 1): ISO from ClinVar PMID:19710327
- Scn2a: ISO from ClinVar PMID:18414213
- Scn8a: ISO from ClinVar PMID:24888894
- Scn9a (sodium voltage-gated channel alpha subunit 9): ISO from ClinVar PMID:28492532
- Scrib (scribble planar cell polarity protein): ISO from ClinVar PMID:25741868
- Sdha: ISO from ClinVar PMID:20484225
- Sdhd: ISO from ClinVar PMID:25741868
- Sec24c: ISO from ClinVar PMID:25741868
- Setbp1 (SET binding protein 1): ISO from ClinVar PMID:20436468
- Setd5: ISO from ClinVar PMID:25741868
- Sh3bp2: ISO from ClinVar PMID:28492532
- Shank2: ISO from ClinVar PMID:25741868
- Sin3a: ISO from ClinVar PMID:17576681; ISO from CTD PMID:27399968
- Slc12a2: ISO from ClinVar PMID:25741868
- Slc13a5: ISO from ClinVar PMID:25741868
- Slc16a2: ISO from ClinVar PMID:25741868
- Slc1a4: ISO from ClinVar PMID:25741868
- Slc25a19: ISO PMID:12185364
- Slc2a1 (solute carrier family 2 member 1): ISO from CTD PMID:10980529; ISO from ClinVar PMID:10980529
- Slc35a2: ISO from ClinVar PMID:25741868
- Slc4a10: ISO from ClinVar PMID:25741868
- Slc6a1: ISO from ClinVar PMID:25741868
- Slc6a8: ISO from ClinVar PMID:16199547
- Slx4: ISO from ClinVar PMID:25741868
- Smarca2: ISO from ClinVar PMID:22366787
- Smarca4: ISO from ClinVar PMID:25741868
- Smarca5: ISO from ClinVar PMID:25741868
- Smarcal1: ISO from ClinVar PMID:11799392
- Smarcb1: ISO from ClinVar PMID:25741868
- Smc1a (structural maintenance of chromosomes 1A): ISO from ClinVar PMID:17273969
- Smo: ISO from ClinVar PMID:25741868
- Smpd4: ISO from ClinVar PMID:25741868
- Snap29: ISO from ClinVar PMID:15968592
- Snw1: ISO from ClinVar PMID:25741868
- Son: ISO from ClinVar PMID:25741868
- Sox11: ISO from ClinVar PMID:25741868
- Sox5 (SRY-box transcription factor 5): ISO from ClinVar PMID:25741868
- Spock1: ISO from ClinVar PMID:25741868
- Sptan1: ISO from ClinVar PMID:25741868
- Sptbn1 (spectrin, beta, non-erythrocytic 1): ISO from ClinVar PMID:25741868
- Sptlc1: ISO from ClinVar PMID:25741868
- Srcap: ISO from ClinVar PMID:25741868
- Srd5a2: ISO from ClinVar PMID:1406794
- Srrt: ISO from ClinVar PMID:25741868
- Stambp: ISO from CTD PMID:23542699
- Stt3a: ISO from ClinVar PMID:25741868
- Stx7: ISO from ClinVar PMID:26395554
- Stxbp1: ISO from ClinVar PMID:19557857
- Sucla2: ISO from ClinVar PMID:25741868
- Suclg1: ISO from ClinVar PMID:20197121
- Surf1: ISO from ClinVar PMID:10443880
- Svbp: ISO from ClinVar PMID:25741868
- Syp: ISO from ClinVar PMID:25741868
- Szt2: ISO from ClinVar PMID:25741868
- Taf1: ISO from ClinVar PMID:25741868
- Taf8: ISO from ClinVar PMID:25741868
- Tanc2: ISO from ClinVar PMID:25741868
- Tango2: ISO from ClinVar PMID:25741868
- Tbc1d32: ISO from ClinVar PMID:25741868
- Tbcd: ISO from ClinVar PMID:25741868; ISO from CTD PMID:27666370
- Tbl2: ISO from ClinVar PMID:25741868
- Tbx2: ISO from ClinVar PMID:25741868
- Tcf20 (transcription factor 20): ISO from ClinVar PMID:25741868
- Tcf4: ISO from ClinVar PMID:16199547; ISO from CTD PMID:18728071
- Tcof1 (treacle ribosome biogenesis factor 1): ISO from ClinVar PMID:25741868
- Tecpr2: ISO from ClinVar PMID:25741868
- Telo2: ISO from ClinVar PMID:25741868
- Tert: ISO from ClinVar PMID:25741868
- Tfap2c: ISO from ClinVar PMID:25741868
- Thoc6: ISO from ClinVar PMID:18414213
- Tlk2: ISO from ClinVar PMID:25741868
- Tmem184b: ISO from ClinVar PMID:25741868
- Tmem208: ISO from ClinVar PMID:25741868
- Tmem67: ISO from ClinVar PMID:25741868
- Tmprss3: ISO from ClinVar PMID:25741868
- Tomm70 (translocase of outer mitochondrial membrane 70): ISO from ClinVar PMID:25741868
- Tonsl (tonsoku-like, DNA repair protein): ISO from ClinVar PMID:25741868
- Tpm2: ISO from ClinVar PMID:22832343
- Traip: ISO from CTD PMID:26595769
- Trappc12: ISO from ClinVar PMID:25741868
- Trio: ISO from ClinVar PMID:25741868
- Trit1: ISO from ClinVar PMID:25741868
- Trmt10a: ISO from ClinVar PMID:25741868
- Trmu: ISO from ClinVar PMID:19732863
- Trpc5 (transient receptor potential cation channel, subfamily C, member 5): ISO from ClinVar PMID:25741868
- Trpm3: ISO from ClinVar PMID:25741868
- Trpm4: ISO from ClinVar PMID:21887725
- Trps1: ISO from ClinVar PMID:25741868
- Trrap: ISO from ClinVar PMID:25741868
- Tsc2: ISO from ClinVar PMID:25741868
- Tsen2: ISO from CTD PMID:18711368
- Tsen34: ISO from CTD PMID:18711368
- Tsen54: ISO from CTD PMID:18711368; ISO from ClinVar PMID:20952379
- Ttbk1 (tau tubulin kinase 1): ISO from ClinVar PMID:25741868
- Tti2: ISO from ClinVar PMID:25741868
- Ttn: ISO from ClinVar PMID:17576681
- Tuba1a: ISO from ClinVar PMID:18414213; ISO PMID:18728072
- Tuba1b: ISO from ClinVar PMID:25741868
- Tuba8: ISO from ClinVar PMID:25741868
- Tubb2a: ISO from ClinVar PMID:25741868
- Tubb2b: ISO from ClinVar PMID:18414213
- Tubb3: ISO from ClinVar PMID:18414213
- Tubb4a: ISO from ClinVar PMID:24785942
- Tubb5: ISO from ClinVar PMID:25741868; ISS from MouseDO
- Tubg1: ISO from CTD PMID:23603762; ISO from ClinVar PMID:25741868
- Tubgcp5: ISO from ClinVar PMID:25741868
- Tubgcp6: ISO from ClinVar PMID:25741868
- Tusc3: ISO from ClinVar PMID:18452889
- Ube3b: ISO from ClinVar PMID:23687348
- Ubr1: ISO from ClinVar PMID:25741868
- Ubr5: ISO from ClinVar PMID:25741868
- Ugp2 (UDP-glucose pyrophosphorylase 2): ISO from ClinVar PMID:25741868
- Unc80: ISO from ClinVar PMID:25741868
- Unc93b1: ISO from ClinVar PMID:38780621
- Usp9x: ISO from ClinVar PMID:25741868
- Vars1: ISO from ClinVar PMID:25741868
- Vars2: ISO from ClinVar PMID:25741868
- Vipas39: ISO from ClinVar PMID:20190753
- Vldlr: ISO from ClinVar PMID:25741868
- Vps13b: ISO from ClinVar PMID:15141358
- Vps33b: ISO from ClinVar PMID:25741868
- Wac: ISO from ClinVar PMID:25741868
- Wdfy3: ISO from ClinVar PMID:25741868
- Wdr37: ISO from ClinVar PMID:25741868
- Wdr44: ISO from ClinVar PMID:25741868
- Wdr62: ISO from ClinVar PMID:16199547; ISO from CTD PMID:20890278; ISO PMID:24875059
- Wdr81 (WD repeat domain 81): ISO from ClinVar PMID:25741868
- Wwox: ISO from ClinVar PMID:25741868
- Xpo1: ISO from ClinVar PMID:25741868
- Xrcc4: ISO from ClinVar PMID:25741868
- Yars1: ISO from ClinVar PMID:25741868
- Zbtb18: ISO from ClinVar PMID:25741868
- Zc4h2: ISO from CTD PMID:26056227
- Zeb2: ISO from ClinVar PMID:19006215
- Zfp668: ISO from ClinVar; ISO from ClinVar PMID:34313816
- Zic2: ISO from ClinVar PMID:11285244
- Zmiz1 (zinc finger, MIZ-type containing 1): ISO from ClinVar PMID:25741868
- Zmym2: ISO from ClinVar PMID:25741868

Genes annotated directly: ISO from ClinVar (54):
- Aar2 (AAR2 splicing factor)
- Abcc8 (ATP binding cassette subfamily C member 8)
- Abcc9 (ATP binding cassette subfamily C member 9)
- Aff3 (ALF transcription elongation factor 3)
- Ahdc1 (AT hook, DNA binding motif, containing 1)
- Atp1a3 (ATPase Na+/K+ transporting subunit alpha 3)
- Basp1 (brain abundant, membrane attached signal protein 1)
- Borcs5 (BLOC-1 related complex subunit 5)
- Ca8 (carbonic anhydrase 8)
- Cacna1c (calcium voltage-gated channel subunit alpha1 C)
- Cic (capicua transcriptional repressor)
- Col27a1 (collagen type XXVII alpha 1 chain)
- Dhx9 (DExH-box helicase 9)
- Dock3 (dedicator of cyto-kinesis 3)
- Eif2s3 (eukaryotic translation initiation factor 2 subunit gamma)
- Eif5a (eukaryotic translation initiation factor 5A)
- Fbxl4 (F-box and leucine-rich repeat protein 4)
- Fhip2a (FHF complex subunit HOOK interacting protein 2A)
- Gfap (glial fibrillary acidic protein)
- Hivep2 (HIVEP zinc finger 2)
- Kars1 (lysyl-tRNA synthetase 1)
- Kcnk9 (potassium two pore domain channel subfamily K member 9)
- Kctd7 (potassium channel tetramerization domain containing 7)
- Kmt5b (lysine methyltransferase 5B)
- Kpna4 (karyopherin subunit alpha 4)
- Mast4 (microtubule associated serine/threonine kinase family member 4)
- Matn4 (matrilin 4)
- Mboat7 (membrane bound acylglycerophosphatidylinositol O-acyltransferase MBOAT7)
- Msto1 (misato mitochondrial distribution and morphology regulator 1)
- mt-Co1 (cytochrome c oxidase I, mitochondrial)
- Myo15a (myosin XVA)
- Ophn1 (oligophrenin 1)
- Pdzd4 (PDZ domain containing 4)
- Phc1 (polyhomeotic homolog 1)
- Plec (plectin)
- Porcn (porcupine O-acyltransferase)
- Ppfia3 (PPFI scaffold protein A3)
- Prps1 (phosphoribosyl pyrophosphate synthetase 1)
- Rpl10 (ribosomal protein L10)
- Sass6 (SAS-6 centriolar assembly protein)
- Slc30a9 (solute carrier family 30 member 9)
- Smarcc2 (SWI/SNF related BAF chromatin remodeling complex subunit C2)
- Sox6 (SRY-box transcription factor 6)
- Stag2 (STAG2 cohesin complex component)
- Supt5h (SPT5 homolog, DSIF elongation factor subunit)
- Tbce (tubulin folding cofactor E)
- Tfe3 (transcription factor binding to IGHM enhancer 3)
- Tmem17 (transmembrane protein 17)
- Traf7 (TNF receptor associated factor 7)
- Tspan7 (tetraspanin 7)
- Tti1 (TELO2 interacting protein 1)
- Vapa (VAMP associated protein A)
- Zfp292 (zinc finger protein 292)
- Zic1 (Zic family zinc finger 1)

Shown not to apply (1):
- Mcph1 : no association, ISO PMID:19267414

Further genes annotated to more specific terms (137):
Cars1, Ctla4, Dohh, Trappc4, Lig1, Ncaph, Pcdh12, Rab3gap1, Dll1, Ocln, Rtel1, Actl6a, Kcna4, Vps50, Slc9a6, Med25, Ung, Flnb, Gemin4, Tprkb, Cdk6, Rrp7a, Taf13, Cpsf3, Trappc9,
Cript, Spag1, Ino80, Notch1, Ccdc32, Tbc1d20, Slc26a2, Ryr2, Wls, Nans, Rab18, Exoc8, Grcc10, Arnt2, Osm, Pik3ca, Mthfs, Col4a4, Dtymk, Gtf3c3, Dync1i2, Tmem167a, Wdr4, Prune1, Wdr73,
Dars1, Nup37, Coasy, Sh3bp4, Lage3, Atp1a2, Bub1, Tp63, Manf, Smarce1, Nsdhl, Zfp335, Cdh4, Tnrc6b, Ier3ip1-ps1, Cep152, Yrdc, Sars1, Katnb1, Gnb2, Chka, Reln, Pomt1, Nsmce2, Psmb1,
Smc3, Slf2, Ncapd2, Cenatac, Gon7, Lrrc8c, Copb1, Las1l, Gon4l, Msmo1, Nde1, Nup133, Dync2i1, Ctu2, Pot1, Ptpmt1, Trappc14, Phgdh, Cog6, Ckap2l, Trip13, Dnah2, Cep135, Cep57, Tp53rka,
Smc5, Wars1, Meis2, Myh11, Farsb, Cdk4, Spop, Tmx2, Rnf13, Tubgcp2, Cenpt, Ppp1r15b, Tubgcp4, Mad1l1, Dcps, Col4a2, Stil, Dclre1b, Esco2, Med17, Rab11a, Ncapd3, Zfp407, Cenpe, Asns,
Rad50, Zfp592, Adgrv1, Top3a, Myh7, Pdcd6ip, Hmgb3, Dkc1, Cox7b, Yipf5, Nkx2-5, Igf2bp3

Disease: microcephaly
A congenital nervous system abnormality that is characterized by a significantly smaller than normal head in infants.
Identifier: DOID:10907
Synonyms: Congenital microcephaly; Microcephalies; microcephalus; microencephaly; Severe Congenital Microcephalies; Severe Congenital Microcephaly
Parent terms: is a congenital nervous system abnormality; is a Malformations of Cortical Development, Group I; is a Craniofacial Abnormalities
Child terms with annotated genes: pseudo-TORCH syndrome 1 (1); PHGDH deficiency (1); PSAT deficiency (1); neurodevelopmental disorder with microcephaly, absent speech, and hypotonia (1); Warburg micro syndrome (4); porencephaly (3); microcephaly with or without chorioretinopathy, lymphedema, or mental retardation (1); Feingold syndrome (1); Mowat-Wilson syndrome (2); MEHMO syndrome (1); syndromic X-linked intellectual disability Najm type (1); Christianson syndrome (9); severe combined immunodeficiency 124 (1); Seckel syndrome 1 (3); Seckel syndrome 4 (1); Seckel syndrome 2 (2); Arboleda-Tham syndrome (3); primary microcephaly (89); Zaki syndrome (1); spastic tetraplegia, thin corpus callosum, and progressive microcephaly (1); neurodevelopmental disorder with microcephaly, ataxia, and seizures (1); Li-Takada-Miyake syndrome (1); neurodevelopmental disorder with ataxia and brain abnormalities (1); neurodevelopmental disorder with dysmorphic facies, brain anomalies, and seizures (1); microcephaly, epilepsy, and diabetes syndrome (3); neurodevelopmental disorder with microcephaly, cortical malformations, and spasticity (1); Neu-Laxova syndrome 1 (2); mandibulofacial dysostosis, Guion-Almeida type (1); microcephaly, seizures, and developmental delay (2); spondyloepimetaphyseal dysplasia, Genevieve-type (1); mosaic variegated aneuploidy syndrome (7); Galloway-Mowat syndrome (12); microcephaly, growth deficiency, seizures, and brain malformations (1); neurodevelopmental disorder with microcephaly, cataracts, and renal abnormalities (1); intellectual developmental disorder with abnormal behavior, microcephaly, and short stature (1); complex cortical dysplasia with other brain malformations 15 (1); microcephaly-micromelia syndrome (1); Stromme syndrome (1); infantile cerebral and cerebellar atrophy with postnatal progressive microcephaly (1); Kaufman oculocerebrofacial syndrome (1); Cohen syndrome (2); cleft palate, cardiac defects, and intellectual disability (1); syndromic microphthalmia 13 (1); linear skin defects with multiple congenital anomalies 2 (1); CK syndrome (1); Filippi syndrome (1); lissencephaly 3 (4); lissencephaly 4 (2); lissencephaly 6 (1); NEURODEGENERATION, CHILDHOOD-ONSET, WITH PROGRESSIVE MICROCEPHALY (1); NEURODEVELOPMENTAL DISORDER WITH MICROCEPHALY, SEIZURES, AND NEONATAL CHOLESTASIS (1); Neurodevelopmental Disorder with Microcephaly, Epilepsy, and Hypomyelination (1); Raine Syndrome (1); Tsukahara Syndrome (1); neurodevelopmental disorder with microcephaly, arthrogryposis, and structural brain anomalies (6); Nabais Sa-de Vries Syndrome, Type 1 (1); Hoyeraal-Hreidarsson Syndrome (5); FETAL AKINESIA, RESPIRATORY INSUFFICIENCY, MICROCEPHALY, POLYMICROGYRIA, AND DYSMORPHIC FACIES (1); Wiedemann-Steiner syndrome (5); Asparagine Synthetase Deficiency (2)
